# phagophore assembly site membrane

Organism: Macaca mulatta
Source: Gene Ontology annotations
Aspect: cellular component
Evidence codes: IEA electronic annotation

A cellular membrane associated with the phagophore assembly site.

Genes annotated directly (1):
- ATG13 (autophagy related 13): is active in, IEA

Genes annotated directly: located in, IEA (10):
- RB1CC1 (RB1 inducible coiled-coil 1)
- ATG16L1 (autophagy related 16 like 1)
- WIPI2 (WD repeat domain, phosphoinositide interacting 2)
- ATG5 (autophagy related 5)
- WIPI1 (WD repeat domain, phosphoinositide interacting 1)
- ATG14 (autophagy related 14)
- ATG12 (autophagy related 12)
- ULK2 (unc-51 like autophagy activating kinase 2)
- RAB33B (RAB33B, member RAS oncogene family)
- ULK1 (unc-51 like autophagy activating kinase 1)

Identifier: GO:0034045
Synonyms: PAS membrane
Parent terms: is a membrane; part of phagophore assembly site
Child terms with annotated genes: extrinsic component of phagophore assembly site membrane (1)
